Organism: Rattus norvegicus
Source: miEAA, GO Annotations indirect mature

microRNAs (5):
- rno-miR-214-3p
- rno-miR-223-3p
- rno-miR-29a-3p
- rno-miR-494-3p
- rno-miR-9a-5p

microRNA set: neuronal action potential (GO:0019228)
